# interleukin-20 binding

Organism: Gallus gallus
Source: Gene Ontology annotations
Aspect: molecular function
Evidence codes: IBA biological aspect of ancestor; IEA electronic annotation

Binding to interleukin-20.

Genes annotated directly (3):
- IL20RB (interleukin 20 receptor subunit beta): enables, IBA
- IL20RA (interleukin 20 receptor subunit alpha): enables, IBA; IEA
- IL22RA1 (interleukin 22 receptor subunit alpha 1): enables, IEA

Identifier: GO:0042015
Synonyms: IL-20 binding
Parent terms: is a cytokine binding
